Gene set: bbs7
Organism: Homo sapiens
Source: Harmonizome dataset GeneRIF Biological Term Annotations
Set type: biological term
Association: gene-biological term associations from literature-supported statements describing functions of genes
Measurement: association by literature curation
Bardet-Biedl syndrome 7. This gene encodes one of eight proteins that form the BBSome complex containing BBS1, BBS2, BBS4, BBS5, BBS7, BBS8, BBS9 and BBIP10. The BBSome complex is believed to recruit Rab8(GTP) to the primary cilium and promote ciliogenesis. The BBSome complex assembly is mediated by a complex composed of three chaperonin-like BBS proteins (BBS6, BBS10, and BBS12) and CCT/TRiC family chaperonins. Mutations in this gene are implicated in Bardet-Biedl syndrome, a genetic disorder whose symptoms include obesity, retinal degeneration, polydactyly and nephropathy; however, mutations in this gene and the BBS8 gene are thought to play a minor role and mutations in chaperonin-like BBS genes are found to be a major contributor to disease development in a multiethnic Bardet-Biedl syndrome patient population. Two transcript variants encoding distinct isoforms have been identified for this gene.[provided by RefSeq, Oct 2014] (NCBI Entrez Gene Database, 55212)

Genes (4):
- BBS1 (Bardet-Biedl syndrome 1)
- BBS7 (Bardet-Biedl syndrome 7)
- BBS2 (Bardet-Biedl syndrome 2)
- TTC8 (tetratricopeptide repeat domain 8)
